# int2V

Organism: Caenorhabditis elegans
Source: Alliance of Genome Resources curated wild-type expression

Intestinal cell

Genes expressed here (7):
- cln-3.1 (Battenin): (Nematoda Life Stage, in situ reporter) PMID:16435200
- cpr-1 (Gut-specific cysteine proteinase): (Nematoda Life Stage, in situ reporter) PMID:9761670
- elt-2 (Transcription factor elt-2): (Nematoda Life Stage, in situ reporter) PMID:9659934; (Nematoda Life Stage, immunohistochemistry) PMID:9659934
- F53H8.3 (Major facilitator superfamily (MFS) profile domain-containing protein): (Nematoda Life Stage, in situ reporter) PMID:11997343
- nhr-79 (Nuclear hormone receptor family member nhr-79;Nuclear receptor domain-containing protein): (Nematoda Life Stage, in situ reporter) PMID:11997343
- rpl-5 (Large ribosomal subunit protein uL18): (Nematoda Life Stage, in situ reporter) PMID:11997343
- srh-2 (G protein-coupled receptor;Serpentine Receptor, class H): (Nematoda Life Stage, immunohistochemistry) PMID:7781887

Identifier: WBbt:0004358
Parent terms: is a intestinal cell
